# anaphase-promoting complex-dependent catabolic process

Organism: Macaca mulatta
Source: Gene Ontology annotations
Aspect: biological process
Evidence codes: IBA biological aspect of ancestor; IEA electronic annotation

The chemical reactions and pathways resulting in the breakdown of a protein or peptide by hydrolysis of its peptide bonds, initiated by the covalent attachment of ubiquitin, with ubiquitin-protein ligation catalyzed by the anaphase-promoting complex, and mediated by the proteasome.

Genes annotated directly (3):
- ANAPC1 (anaphase promoting complex subunit 1): involved in, IEA; IBA
- ANAPC10 (anaphase promoting complex subunit 10): involved in, IEA; IBA
- ANAPC4 (anaphase promoting complex subunit 4): involved in, IEA; IBA

Genes annotated directly: involved in, IEA (8):
ANAPC11, ANAPC16, ANAPC7, FBXO31, CDC26, UBE2S, ANAPC13, ANAPC2

Genes annotated directly: involved in, IBA; IEA (6):
- ANAPC5 (anaphase promoting complex subunit 5)
- CDC16 (cell division cycle 16)
- CDC20 (cell division cycle 20)
- CDC23 (cell division cycle 23)
- CDC27 (cell division cycle 27)
- FZR1 (fizzy and cell division cycle 20 related 1)

Genes annotated directly: involved in, IBA (4):
- CDC20B (cell division cycle 20B)
- ECRG4 (ECRG4 augurin precursor)
- F7EBI3
- UBE2C (ubiquitin conjugating enzyme E2 C)

Identifier: GO:0031145
Synonyms: anaphase-promoting complex-dependent proteasomal ubiquitin-dependent protein breakdown; anaphase-promoting complex-dependent proteasomal ubiquitin-dependent protein catabolic process; anaphase-promoting complex-dependent proteasomal ubiquitin-dependent protein catabolism; anaphase-promoting complex-dependent proteasomal ubiquitin-dependent protein degradation; APC-dependent proteasomal ubiquitin-dependent protein catabolic process; APC-dependent proteasomal ubiquitin-dependent protein catabolism
Parent terms: is a proteasome-mediated ubiquitin-dependent protein catabolic process
